# larval antennal lobe glomerulus 82a

Organism: Drosophila melanogaster
Source: Alliance of Genome Resources curated wild-type expression

Glomerulus 82a is located in the larval antennal lobe (LAL), dorsomedially to glomerulus 30a, lateral to glomerulus 45a, and dorsolateral to glomerulus 67b. It is innervated by an axon from the larval olfactory receptor neuron Or82a (Masuda-Nakagawa et al., 2009).

Genes expressed here (1):
- Or82a (Odorant receptor 82a): (larval stage, in situ reporter) PMID:19502424

Identifier: FBbt:00100413
Parent terms: is a embryonic/larval antennal lobe glomerulus
